# Breast Ductal Carcinoma

Organism: Homo sapiens
Source: miEAA, HMDD precursor

microRNAs (2):
hsa-mir-10b hsa-mir-21
